# Joubert syndrome 27

Organism: Homo sapiens
Source: GenCC gene-disease validity submissions

Genes (1):
- B9D1 (B9 domain containing 1): strong (autosomal recessive, Labcorp Genetics (formerly Invitae)) PMID:21493627

Identifier: MONDO:0014927
